Organism: Homo sapiens
Source: TransmiR v3, ChIP-seq

Level 1: binding at a predicted promoter (1):
hsa-mir-12136

Level 2: binding at a promoter supported by high-throughput data (2):
- hsa-mir-4485
- hsa-mir-6878

Transcription factor: WRNIP1 (WRN helicase interacting protein 1)
